Compound: GUANOSINE TRIPHOSPHATE
Species: Homo sapiens
Database: DSigDB
Evidence: text mining of abstracts

Genes named with it (10):
- AURKB (aurora kinase B): PMID 24534498, 20075254, 24300897, 20201788, 22004427, 23612148
- CSF2RA (colony stimulating factor 2 receptor subunit alpha): PMID 20627515, 22949736, 20201788, 21914472, 21914472
- ABCA1 (ATP binding cassette subfamily A member 1): PMID 22127439, 21586513, 22753708, 23612148, 21098092, 24692673
- GCH1 (GTP cyclohydrolase 1): PMID 22473768, 22976901, 20047156, 20838263, 24255805, 20129936
- MTG1 (mitochondrial ribosome associated GTPase 1): PMID 21203964, 20525281, 22343086, 25001285, 25026217, 23457054
- HRAS (HRas proto-oncogene, GTPase): PMID 20846262, 21821926, 24300897, 21386094, 21386094
- ATP8A2 (ATPase phospholipid transporting 8A2): PMID 20156449, 21821926, 22814097, 20510246, 23968729, 24970086
- RAC1 (Rac family small GTPase 1): PMID 22157745, 22258022, 23086523, 22075848, 23721065, 22238325
- TUBE1 (tubulin epsilon 1): PMID 23541590, 22516654, 22851320, 21761844, 20302847, 22261744
- RASGRF1 (Ras protein specific guanine nucleotide releasing factor 1): PMID 23319601, 23941980, 23811570, 22980980, 23422181, 22038800
